# vacuolar membrane

Organism: Caenorhabditis elegans
Source: Gene Ontology annotations
Aspect: cellular component
Evidence codes: IBA biological aspect of ancestor; IDA direct assay; IEA electronic annotation; ISS sequence or structural similarity

The lipid bilayer surrounding the vacuole and separating its contents from the cytoplasm of the cell.

Genes annotated directly (2):
- catp-6 (Cation-transporting ATPase 13A3;Cation-transporting P-type ATPase N-terminal domain-containing protein;putative cation-transporting ATPase catp-6): located in, ISS PMID:19182805
- hmt-1 (Heavy metal tolerance factor 1): is active in, IBA | located in, IDA PMID:15840570; IEA

Genes annotated directly: located in, IEA (4):
T04B8.5 mrp-2 lmtr-2 mrp-1

Genes annotated directly: is active in, IBA (9):
- nprl-2 (Nitrogen permease regulator 2)
- skat-1 (putative amino acid transporter skat-1)
- slc-36.1 (Amino acid transporter transmembrane domain-containing protein)
- slc-36.2 (Amino acid transporter transmembrane domain-containing protein)
- slc-36.3 (Amino acid transporter transmembrane domain-containing protein)
- slc-36.4 (Amino acid transporter transmembrane domain-containing protein)
- slc-36.5 (Amino acid transporter transmembrane domain-containing protein)
- vamp-8 (V-SNARE coiled-coil homology domain-containing protein)
- vps-41 (Vacuolar protein sorting-associated protein 41 homolog)

Further genes annotated to more specific terms (105):
rab-30, B0348.1, ctns-1, vha-11, vha-16, mfsd-8.2, mfsd-8.3, gba-4, vha-10, F14D7.6, atg-16.1, arl-8, vha-15, vacl-14, exl-1, lgg-3, lgg-1, hrg-1, gba-1, vps-16, Y22D7AL.15, Y37D8A.8, vps-18, lmtr-5, flcn-1,
C46G7.1, cln-3.2, Y87G2A.19, lgg-2, C25E10.5, mfsd-8.5, hrg-6, vps-33.2, Y87G2A.18, vha-7, srsx-34, vha-18, F02E9.1, lmtr-3, vha-5, imp-1, W01B6.3, mfsd-8.1, vha-12, F58G11.4, mfsd-8.4, rab-7, blos-8, Y40H7A.11, cln-3.1,
ZC247.1, hrg-4, pipp-4P, Y37D8A.6, F49C12.12, T28C12.2, B0348.2, spe-5, haf-4, C08E8.1, gba-3, C25E10.4, arc-1, npp-20, lmp-1, T28C12.1, adm-2, C30F12.3, pkhm-2, slc-17.1, vha-6, ykt-6, W03C9.6, F52F10.2, C05E11.3,
vha-8, Y41C4A.11, nprl-3, vha-13, gba-2, vps-11, haf-9, F36G3.3, sam-4, F11G11.5, lmp-2, vps-39, laat-1, hrg-5, ZK1073.2, hpo-27, blos-9, R12C12.6, npp-18, C49A1.10, T24H7.9, bus-6, unc-32, F16F9.1, F13H10.3,
F21F3.6, Y37D8A.26, atg-16.2, vha-17, latd-1

Identifier: GO:0005774
Parent terms: is a bounding membrane of organelle; part of vacuole
Child terms with annotated genes: autophagosome membrane (9); vacuolar proton-transporting V-type ATPase complex (17); PAS complex (1); Ragulator complex (3); lytic vacuole membrane (79); vacuolar HOPS complex (1)
